Organism: Xenopus laevis
Source: Alliance of Genome Resources disease annotations
Evidence codes: IEA electronic annotation

Associated genes (2):
- espn.L (espin L homeolog): implicated via orthology, IEA based on ESPN (Hsa)
- espn.S (espin S homeolog): implicated via orthology, IEA based on ESPN (Hsa)

Disease: autosomal recessive nonsyndromic deafness 36
An autosomal recessive nonsyndromic deafness that is characterized by prelingual onset and has material basis in mutation in the ESPN gene on chromosome 1p36.
Identifier: DOID:0110494
Synonyms: autosomal recessive deafness 36; autosomal recessive deafness 36, with or without vestibular involvement; autosomal recessive deafness 36, without vestibular involvement; AUTOSOMAL RECESSIVE NONSYNDROMIC HEARING LOSS 36; DFNB36
Parent terms: is a autosomal recessive nonsyndromic deafness
